mucolipidosis II alpha/beta
Homo sapiens, Alliance of Genome Resources disease annotations

A mucolipidosis that is characterized by short stature, skeletal abnormalities, cardiomegaly, and developmental delay, caused by a defect in proper lysosomal enzyme phosphorylation and localization, which results in accumulation of lysosomal substrates, and that has material basis in homozygous or compound heterozygous mutation in the GNPTAB gene.

Identifier: DOID:0080070
Synonyms: ICD; I-cell disease; I-cell diseases; inclusion-cell disease; mcolipidosis II alpha/beta; ML II
Parent terms: is a mucolipidosis; is a glycoproteinosis; is a Multiple Abnormalities
Evidence codes: IAGP association of genotype and phenotype; IEA electronic annotation

Associated genes (1):
- GNPTAB (N-acetylglucosamine-1-phosphate transferase subunits alpha and beta): implicated, IAGP | implicated via orthology, IEA based on Gnptab (Mmu), gnptab (Dre)
